Organism: Candida albicans SC5314
Source: Gene Ontology annotations
Aspect: biological process
Evidence codes: IBA biological aspect of ancestor

Genes annotated directly (1):
- STT3 (dolichyl-diphosphooligosaccharide--protein glycosyltransferase subunit): involved in, IBA

Further genes annotated to more specific terms (90):
- APC1 (anaphase promoting complex subunit 1)
- APG7 (Apg7p)
- ATS1 (Ats1p)
- BUL1 (Bul1p)
- BUL4 (Bul4p)
- CAALFM_C100530CA (uncharacterized protein)
- CAALFM_C100540CA (uncharacterized protein)
- CAALFM_C102040CA (putative ubiquitin-specific protease)
- CAALFM_C106390WA (ubiquitin-specific protease)
- CAALFM_C107850CA (anaphase promoting complex subunit)
- CAALFM_C111160CA (ubiquitin-related modifier)
- CAALFM_C114170WA (E3 ubiquitin-protein ligase)
- CAALFM_C114470WA (mRNA splicing protein)
- CAALFM_C202020WA (ubiquitin-specific protease)
- CAALFM_C202520WA (uncharacterized protein)
- CAALFM_C206120CA (putative polyadenylation protein)
- CAALFM_C209560CA (uncharacterized protein)
- CAALFM_C210050WA (ubiquitin-specific protease)
- CAALFM_C300520WA (NEDD8-conjugating protein)
- CAALFM_C302410CA (ubiquitin-protein ligase)
- CAALFM_C302770CA (uncharacterized protein)
- CAALFM_C304420WA (putative E3 ubiquitin-protein ligase)
- CAALFM_C304790WA (RBR-type E3 ubiquitin transferase)
- CAALFM_C304970CA (ubiquitin-ubiquitin ligase)
- CAALFM_C305680WA (E2 ubiquitin-conjugating protein)
- CAALFM_C306040WA (uncharacterized protein)
- CAALFM_C306800CA (NEDD8 ligase)
- CAALFM_C306810WA (anaphase promoting complex subunit 2)
- CAALFM_C307380WA (uncharacterized protein)
- CAALFM_C400500WA (ubiquitin-ubiquitin ligase)
- CAALFM_C401290WA (uncharacterized protein)
- CAALFM_C401560CA (ubiquitin-ubiquitin ligase)
- CAALFM_C402960WA (putative ubiquitin-protein ligase)
- CAALFM_C405220CA (anaphase promoting complex subunit 5)
- CAALFM_C405250WA (uncharacterized protein)
- CAALFM_C405340WA (anaphase promoting complex subunit)
- CAALFM_C500060CA (anaphase promoting complex subunit 4)
- CAALFM_C501590WA (uncharacterized protein)
- CAALFM_C600260WA (ubiquitin-conjugating protein)
- CAALFM_C600500CA (NEDD8-activating protein)
- CAALFM_C601130WA (uncharacterized protein)
- CAALFM_C601350WA (E3 ubiquitin-protein ligase)
- CAALFM_C604280WA (E2 ubiquitin-conjugating protein)
- CAALFM_CR00370WA (cullin)
- CAALFM_CR01170WA (putative ubiquitin-protein ligase)
- CAALFM_CR02770CA (E1 ubiquitin-activating protein)
- CAALFM_CR08650CA (putative ubiquitin-protein ligase)
- CAALFM_CR09750CA (phosphatidylinositol-3-phosphate-binding ubiquitin-protein ligase)
- CAALFM_CR10610CA (anaphase promoting complex subunit 11)
- CDC23 (anaphase promoting complex subunit)
- CDC27 (anaphase promoting complex subunit)
- CDC34 (SCF E2 ubiquitin-protein ligase catalytic subunit)
- CDC53 (cullin)
- DOA4 (ubiquitin-specific protease)
- DOT4 (ubiquitin-specific protease)
- FGR3 (Fgr3p)
- HRT1 (SCF ubiquitin ligase complex subunit)
- JAB1 (COP9 signalosome catalytic subunit)
- MMS2
- MMS21 (SUMO ligase)
- NOT4 (CCR4-NOT core ubiquitin-protein ligase subunit)
- PEX12 (ubiquitin-protein ligase peroxin 12)
- PEX4 (E2 ubiquitin-protein ligase peroxin 4)
- PRP19
- RAD18 (E3 ubiquitin-protein ligase)
- RAD6 (E2 ubiquitin-conjugating protein)
- RTT101 (cullin)
- RUB1 (NEDD8 family protein)
- SIZ1 (SUMO ligase)
- SMT3 (SUMO family protein)
- TIP120 (Tip120p)
- TUP1 (chromatin-silencing transcriptional regulator)
- UBA1 (E1 ubiquitin-activating protein)
- UBA2 (E1 ubiquitin-activating protein)
- UBA4 (Uba4p)
- UBC13
- UBC15 (Ubc15p)
- UBC4 (E2 ubiquitin-conjugating protein)
- UBC7
- UBC8 (E2 ubiquitin-conjugating protein)
- UBC9
- UBI3 (ubiquitin-ribosomal 40S subunit protein S31 fusion protein)
- UBI4 (ubiquitin)
- UBP13 (ubiquitin-specific protease)
- UBP8
- UBR1 (E3 ubiquitin-protein ligase)
- ULP1 (Ulp1p)
- ULP2 (SUMO protease)
- ULP3 (SUMO protease)
- YUH2 (Yuh2p)

GO term: post-translational protein modification
The process of covalently altering one or more amino acids in a protein after the protein has been completely translated and released from the ribosome.
Identifier: GO:0043687
Synonyms: post-translational amino acid modification; post-translational modification; posttranslational amino acid modification; posttranslational modification; posttranslational protein modification; PTM
Parent terms: is a protein modification process
Child terms with annotated genes: C-terminal protein amino acid modification (1); protein modification by small protein conjugation or removal (89)
